# HSF1 (heat shock transcription factor 1)

Organism: Homo sapiens
Source: ChEA3 tissue library, skin
Content: genes co-expressed with the factor in samples of this tissue

Co-expressed genes (300):
TRAF7, REXO1, GNB2, FKBP8, SCAF1, KLF16, NELFB, DGKZ, ARHGDIA, ZNF205, NSMF, CSNK1G2, ZNF653, ZNF787, STRN4, SGTA, MAF1, STARD3, MAP2K2, RNF126, TRABD, ZNF777, ZNF598, WIZ, TMEM259,
TLE5, PPP6R1, STK11, ZNF865, BTBD2, MGAT4B, FZR1, HGS, SF3A2, PPDPF, SCRIB, ATXN7L3, ZBTB45, ERF, SLC75A1, RABL6, EPN1, MAP7D1, GSK3A, TMUB1, DVL1, INO80E, IRAK1, RAB35, RAB5C,
AKT1S1, RALY, YKT6, HOMER3, CIZ1, B4GALT2, CDK16, BAG6, ZC3H3, AP2A1, RAB1B, RPS6KA4, CTDNEP1, TSC22D4, SZRD1, USF2, EVI5L, SBF1, UPF1, TSSK6, UBALD1, COPE, STUB1, PPP1R14B, TMEM250,
KLC2, SENP3, SLC2A4RG, CEP170B, TMEM184B, CHMP1A, RELA, XAB2, CORO1B, GTPBP6, CIC, DOHH, MAPKAPK2, SORBS3, SLC52A2, U2AF2, PFKL, PTPA, CAPN1, SHKBP1, PLXNB2, RBM42, SLC25A39, ATAD3A, ELK1,
CDC42EP1, UBE2J2, APH1A, IMPDH1, TSPAN17, VARS1, DDX54, PRKCSH, NFKBIL1, RHOT2, FBRS, LONP1, GRINA, FPGS, FLII, SCYL1, DCAF15, MTA1, AKT1, CLUH, PFN1, VPS37C, ATXN2L, CLPTM1, RAD23A,
PNPLA6, MIB2, GIPC1, TBL3, PIK3R2, GNA11, CRTC2, DLST, AXIN1, TFE3, CCDC61, NCLN, INF2, LEMD2, BSG, RNF167, ZMYND19, NADK, R3HDM4, MED25, TBC1D9B, WDTC1, PTGES2, GIT1, MED24,
PPP1R9B, BAX, CLPTM1L, PITPNM1, PTPN23, LRFN4, PPP1R16A, CDC34, PWWP2B, NDOR1, CDC37, ANAPC2, KCTD17, TPD52L2, SART1, NUCB1, RANGAP1, CHTF8, SYMPK, PSMD3, HIRA, FAAP100, RPS2P5, ZDHHC18, DAPK3,
UBE2M, ADAT3, INTS15, FURIN, CSK, RIC8A, RFNG, CENPB, ATG4D, SHARPIN, TMEM129, SDF4, WASH7P, TELO2, CCDC106, MBD3, MARK4, FSCN1, AGAP3, LMF2, LRRC73, DAZAP1, ZNF358, ATP13A2, PPP2R5B,
ADRM1, SIN3B, PLCB3, OTUD5, SNAPC2, MLLT1, MAZ, NACC1, OGFR, MLF2, FBXW5, NEURL4, TTLL12, BCL2L1, INTS1, ABHD8, CASKIN2, ZNF282, FBXL19, CNOT12, ADAM15, UBTD1, ESRRA, TNIP2, GPC1,
CAPN15, CARM1, SRC, PACSIN3, RAB11B, GNL1, MRPL12, CACTIN, CHPF, E2F4, PRRC2A, PPP4C, PLEKHM2, MTA2, P4HB, KCTD5, ARRDC1, PES1, ABHD16B, CPTP, UBXN6, GPR137, TP53I13, FASTK, TAF6L,
RANBP3, KHSRP, STX5, CCDC124, ZNF837, GTF2H4, PPP1R12C, GRN, UBA1, CNOT3, RPL28, CALM3, TADA3, MED16, ATP6V0C, ZC3H7B, DNAJC5, GMEB2, MID1IP1, INTS5, FBXL6, USP20, ZNF524, PRR7, ZDHHC1,
RP11-343C2.11, SMG5, PEX10, AKT2, DRAP1, GPAA1, TMEM102, ARHGEF18, PTBP1, ZER1, BAHD1, MRPL4, ZNF219, SMARCB1, DDA1, PIEZO1, RELL2, MRPS34, VASP, LLGL1, AP1B1, SCAMP4, WDR18, SREBF2, GPS1
